Relations of Homo sapiens CPN1 in curated interaction databases, through Pathway Commons

CPN1 interacts with ALDH3A1 (BioGRID) [PMID 33961781]; BTBD1 (IntAct/BioGRID) [PMID 28514442, 33961781]; C3 (BioGRID/HPRD) [PMID 11939578]; C5 (HPRD) [PMID 11939578]; CDC42 (IntAct/BioGRID) [PMID 18230642, 18624398]; CEP170 (IntAct/BioGRID) [PMID 28514442, 33961781]; CLEC4G (IntAct/BioGRID) [PMID 18230642, 18624398]; CPN2 (HPRD) [PMID 14687935]; HLA-A (IntAct) [PMID 32814053]; KAT5 (IntAct) [PMID 32814053]; KDM3B (IntAct/BioGRID) [PMID 28514442, 33961781]; KNG1 (HPRD) [PMID 14687935]; LMO3 (IntAct) [PMID 32814053]; OPTN (IntAct) [PMID 32814053]; PRKCA (IntAct) [PMID 32814053]; PRKDC (IntAct/BioGRID) [PMID 30021884]; SETDB1 (IntAct) [PMID 32814053]; YWHAG (IntAct) [PMID 32814053].
CPN1 is in a complex with CPN2 (CORUM) [PMID 6750606].